ZBTB43 (zinc finger and BTB domain containing 43)
Homo sapiens, ChEA3 tissue library, hematopoietic

Content: genes co-expressed with the factor in samples of this tissue

Co-expressed genes (300):
RP11-330M2.3 DISP1 RP11-247I13.6 CLEC5A FBLL1 ZNF443 RP11-175I17.6 HMGB2P1 GS1-115M3.4 ATP6V0E1P4 CTD-2616J11.15 TPD52L2 TRAV21 TRAJ44 SEPTIN2 DUXAP5 CELA1 LPGAT1 RP11-574K11.27 TIMM9P2 MTFR2 RRN3P2 AP000619.6 CCDC92B EPC1
RP11-388K12.3 NUDT19P4 GCNT4 PTTG2 HMGB3P1 LGALS3BP UFM1 PRB1 ABT1 OR52B5P SEC63P1 NSUN6 ALDH6A1 RP11-384A12.1 SLC35A3 RP11-894J14.5 PAIP1P1 RPL37P6 CTC-459F4.6 UGT1A1 ASCC3 MYO18A VANGL1 MRI1 PLA2G4D
NIP7 CTD-2014N11.1 RP11-717K11.2 DUSP28 NSMCE4A FAM25G CSNK1A1 MTCO2P27 MED19 ERMN FAM156A RP11-252P18.1 DUSP12 CASP12 KLHDC4 DUSP8 MTF2 RGCC UGT2A1 RP11-437B10.1 PIGR RP11-674E16.1 SS18 DPH7 NRIP3
FOXI3 UPP1 RP11-927P21.8 RPL23AP63 CCDC102A RIT1 SMCHD1 HSDL2 CD55 SH2D3A OR4N3P PRSS40A WHAMM FICD AC068831.17 GRK7 TAFA3 CCNQP1 SNRPGP18 RP11-167P23.4 RP11-347C12.1 RPL23AP46 NFKB2 MIOX HCN1
ZNF394 RIPK2 RASGEF1C TSPYL2 LGSN DSTYK ATP6V1B2 HSPA8P7 YTHDC1 EBF1 RP4-728D4.3 PSMD10P2 RBM39 CYTIP RPL5P16 CHD1 WASF1 GGT6 CCDC198 MAPK13 RTL10 CCSAP TOR1AIP2 AIPL1 UNC93A
C1orf167 ELF1 PSME4 PRH1 CA5A REL FOSL2 PER2 ACTG1P23 SGTB ALDH8A1 RP11-950K24.2 PELI1 SNX29 RPS21P4 FFAR2 ATP2B1 WASHC2EP CYP2AB1P SUCO RASL11A PLK3 CA14 CCNL1 CLMN
GRM7 ATXN1L ZNF221 CCDC85C SOAT1 AC115283.1 SLC28A2 CSF2RBP1 RP11-810F22.1 RP5-1147A1.2 AKR7A3 GRAMD2B RPL13P12 HMGB1P39 CLLU1 CRYGS PLPP2 FUT2 RNF207 RP4-635E18.9 RP11-724O16.1 C16orf82 RGS17 CHRNB4 TNNT2
BCL3 MYH7B JARID2 MTND4P6 RP11-392E22.9 RP1-228P16.1 CLDN4 RP11-34P1.1 ZNF827 HTR1D C2orf92 CTD-2206N4.4 RP13-130D24.1 CIART SKP1P3 CATSPERG RP11-58E21.1 CPAMD8 SPMIP5 NLRP8 ESR2 PFN1P4 COQ10B IGHVIII-67-4 CSNK1D
RP1-296G17.3 CLK1 YPEL5 STMND1 TLE3 CHST6 TMEM213 AL645728.1 ANXA13 RP1-21O18.3 NFKBID MIDN DRC8 LGI1 RP11-140L24.3 GRIN2C MAGEA10 CTD-2301A4.3 HAP1 TERF1P2 COX6B1P4 HAPSTR1 SARAF CRY2 EXOC3L4
ZNF805 CCDC38 AC079150.2 ZNF383 ABCB5 DAPL1 CPT1C ALDH1L1 ZNF713 SPPL2A NAV1 TSR2 HERC2P8 ZEB2 TNFAIP3 EIF2S2P4 CSGALNACT2 FAM169BP EP300 TNFAIP8 DMGDH C1QTNF6 CSRNP1 WDR89 GPRIN3
PFKFB3 STRC DENND5A JAGN1 RELB ITGA10 ZNF99 SYP FEM1C CARD19 ASZ1 IARS2P1 RP13-198D9.4 HERC2P5 PA2G4P1 TAMALIN SOWAHC WIZP1 PIM3 SULT2A1 CYLD NPFFR1 AC006461.2 SAMD5 MOGAT3
SLC47A1 GIPR PRR27 RPLP0P2 TM2D1 TLX3 ZNF774 ERI3 ZNF624 CGAS ASAP3 COL27A1 RP11-419C5.2 WDR45B CTRC EXOSC3 ZIK1P1 CASP4 RP11-727A23.8 CFAP74 NINJ1 SEC14L6 KSR2 TTLL9 MITD1
